Simulium nigrimanum: curated Gene Ontology annotations
Source: UniProt-GOA
Evidence codes: IDA direct assay

collagen binding (molecular function, GO:0005518)
- D1FQ14 (Simplagrin): enables, IDA PMID:24921659

hematophagy (biological process, GO:0140106)
- D1FQ14: involved in, IDA PMID:24921659
